Organism: Homo sapiens
Source: Harmonizome dataset HPO Gene-Disease Associations
Set type: phenotype
Association: gene-phenotype associations by mapping disease genes to disease phenotypes
Measurement: association by data aggregation

Genes (42):
CRLF1, SLC12A6, ACSL4, PIGV, ATRX, KMT2A, GJB3, FIG4, RUNX2, KIF7, VPS13B, OFD1, PAX1, SIM1, CPT2, IRX5, WNK1, SCN9A, AMMECR1, KIFBP, HDAC8, RETREG1, SLC39A13, ECE1, GATA2,
DLX5, TCF4, SNIP1, ASXL1, NR2F1, KCNE5, KDM5C, ARX, ABCC9, KIF1A, RPS6KA3, CDKL5, HUWE1, PHF6, GJB4, FAM111A, INPPL1

Set: tapered finger
The gradual reduction in girth of the digit from proximal to distal. (Human Phenotype Ontology, HP_0001182)
Link: http://compbio.charite.de/hpoweb/showterm?id=HP:0001182
